Organism: Rattus norvegicus
Source: miEAA, miRWalk GO mature

microRNAs (1):
- rno-miR-144-3p

microRNA set: GO0005080 protein kinase c binding
